Therapeutic Target Database, literature-reported target

Drugs by highest clinical status
Investigative: PMID21123062C27 (inhibitor)

Function: Involved in the regulation of structural processes in differentiating and mature neuronal cells.
EC number: EC 2.7.11.1
Class: Kinase
Synonyms: Serine/threonine-protein kinase 38-like; Nuclear Dbf2-related kinase 2; NDR2; KIAA0965
Gene: STK38L
Target: NDR2 protein kinase (STK38L)
